Organism: Danio rerio
Source: Gene Ontology annotations
Aspect: molecular function
Evidence codes: IBA biological aspect of ancestor; IEA electronic annotation

Genes annotated directly (3):
- pabir2 (PABIR family member 2): enables, IEA; IBA
- ppp1r11: enables, IEA
- ppp1r8a (protein phosphatase 1, regulatory subunit 8a): enables, IBA

GO term: protein serine/threonine phosphatase inhibitor activity
Binds to and stops, prevents or reduces the activity of a serine/threonine protein phosphatase, an enzyme that catalyzes the reaction: protein serine/threonine phosphate + H2O = protein serine/threonine + phosphate.
Identifier: GO:0004865
Parent terms: is a protein phosphatase inhibitor activity
